Organism: Homo sapiens
Source: GenCC gene-disease validity submissions

Genes (1):
- ALG12 (ALG12 alpha-1,6-mannosyltransferase): moderate (autosomal recessive, Ambry Genetics); definitive (autosomal recessive, ClinGen) PMID:11983712 PMID:12093361; strong (autosomal recessive, Labcorp Genetics (formerly Invitae)) PMID:11983712 PMID:12093361; supportive (autosomal recessive, Orphanet) PMID:20301507; 2 more

Disease: ALG12-congenital disorder of glycosylation
Identifier: MONDO:0011783
